Organism: Rattus norvegicus
Source: Gene Ontology annotations
Aspect: molecular function
Evidence codes: IEA electronic annotation; IMP mutant phenotype; ISO sequence orthology; ISS sequence or structural similarity

Genes annotated directly (5):
- Slc22a15 (solute carrier family 22, member 15): enables, IEA; ISO
- Slc22a4 (solute carrier family 22 member 4): enables, ISS; IEA; ISO
- Slc22a5 (solute carrier family 22 member 5): enables, ISS; ISO
- Slc6a20a (solute carrier family 6 member 20a): enables, IMP (has target start location external side of apical plasma membrane; has target end location cytoplasmic side of apical plasma membrane; occurs in cortex of kidney; part of brush border membrane) PMID:26028423
- Slc6a20b (solute carrier family 6 member 20b): enables, IMP (has target start location external side of apical plasma membrane; has target end location cytoplasmic side of apical plasma membrane; occurs in cortex of kidney; part of brush border membrane) PMID:26028423

Further genes annotated to more specific terms (1):
- Slc6a12 (solute carrier family 6 member 12)

GO term: amino-acid betaine transmembrane transporter activity
Enables the transfer of betaine from one side of a membrane to the other. Betaine is the N-trimethyl derivative of an amino acid.
Identifier: GO:0015199
Synonyms: betaine transmembrane transporter activity
Parent terms: is a quaternary ammonium group transmembrane transporter activity; is a modified amino acid transmembrane transporter activity
Child terms with annotated genes: glycine betaine:sodium:chloride symporter activity (1)
